isolated microphthalmia 7
Danio rerio, Alliance of Genome Resources disease annotations

An isolated microphthalmia characterized by unilateral microphthalmia that has material basis in caused by mutation in the GDF3 gene on chromosome 12p13.

Identifier: DOID:0060838
Synonyms: MCOP7
Parent terms: is a autosomal dominant disease; is a isolated microphthalmia
Evidence codes: IEA electronic annotation

Associated genes (1):
- gdf3 (growth differentiation factor 3): implicated via orthology, IEA based on GDF3 (Hsa)
